Organism: Rattus norvegicus
Source: Gene Ontology annotations
Aspect: biological process
Evidence codes: ISO sequence orthology

Genes annotated directly (1):
- Mir223 (microRNA 223): involved in, ISO

GO term: negative regulation of pyroptotic inflammatory response
Any process that decreases the frequency, rate or extent of a pyroptotic inflammatory response.
Identifier: GO:0160028
Parent terms: is a negative regulation of inflammatory response
Regulates: negatively regulates pyroptotic inflammatory response
